Organism: Mus musculus
Source: miEAA, miRTarBase mature

microRNAs (5):
mmu-miR-124-3p, mmu-miR-17-5p, mmu-miR-19b-3p, mmu-miR-301b-3p, mmu-miR-340-5p

microRNA set: Sall3
